Tomato yellow leaf curl Sardinia virus: curated Gene Ontology annotations
Source: UniProt-GOA
Evidence codes: ISS sequence or structural similarity

host cell cytoplasm (cellular component, GO:0030430)
- C2 (Transcriptional activator protein): located in, ISS

host cell nucleus (cellular component, GO:0042025)
- C2: located in, ISS
